Organism: Candida dubliniensis CD36
Source: Gene Ontology annotations
Aspect: biological process
Evidence codes: IEA electronic annotation

Genes annotated directly (1):
- CD36_04900 (uncharacterized protein): acts upstream of or within, IEA

GO term: cardiolipin biosynthetic process
The chemical reactions and pathways resulting in the formation of cardiolipin, 1,3-bis(3-phosphatidyl)glycerol.
Identifier: GO:0032049
Parent terms: is a phosphatidylglycerol biosynthetic process; is a cardiolipin metabolic process
